Organism: Bos taurus
Source: Gene Ontology annotations
Aspect: molecular function
Evidence codes: IBA biological aspect of ancestor; IEA electronic annotation

Genes annotated directly (2):
- CHKA: enables, IEA; IBA
- CHKB: enables, IEA; IBA

GO term: choline kinase activity
Catalysis of the reaction: ATP + choline = ADP + choline phosphate + 2 H+.
Identifier: GO:0004103
Parent terms: is a kinase activity; is a phosphotransferase activity, alcohol group as acceptor
